# colorectal

Organism: Homo sapiens
Source: Harmonizome dataset GeneRIF Biological Term Annotations
Set type: biological term
Association: gene-biological term associations from literature-supported statements describing functions of genes
Measurement: association by literature curation

Genes (1832):
NUF2 TRAPPC4 MAP2K2 CD8A SLC16A4 MIR103B2 HNRNPF PKM SOX7 PCDH10 H2AX CYP3A5 METAP2 REPIN1 TWIST1 DVL2 GIPC1 GLRX3 PHLPP2 WWTR1 SERPINF1 PRNP MKI67 SFRP1 MIR126
MIR497 GJB2 L1CAM MACROD1 B2M SELE CHSY1 ANGPT1 TMSB4X NOD2 SPARCL1 DNMT3B LASP1 MUS81 SKIL DCC TPST1 CTHRC1 FEN1 CLDN7 PITX2 B3GNT8 NOC3L CENPA CDK1
SIRT1 MIR297 RAD18 CXCL1 EGFL7 FUT6 SEC61B RFLNA JUN APEX1 SOCS2 MIR338 CCNB1 HOXB8 DRD2 GRP LRP5 CYP3A4 BMP3 PTGS2 CD34 FCGR2A HMGB2 CCL20 RPH3AL
TNFRSF10A CLDN18 SYK SDHD GAS6 TPSAB1 SATB1 SOX17 ZMYND10 LIPC S100B YAP1 UGT2B7 MT-ND2 CCAR2 CTNNA3 MMP21 TJP2 UBE2Q1 SSTR2 EDN1 MIR137 EZH2 CASP14 FN1
PTPN1 DSC3 ITGA5 EPS8 RGS16 PARP6 ADH1C MYH11 THPO MST1R RORA MAL PTPN13 CLU ESM1 TUSC7 SERPINA10 CCN4 STOML2 MAD2L1 ALK F7 PRSS50 TBXT SLCO2A1
MIR19A GSPT1 MELK EGR1 PGR TFF1 ALOX15 TESC MMP11 MIR144 RNF20 PCNX2 CDHR5 RAD51 GRB2 MIR429 GCNT1 CSMD1 REG4 THSD1 DPEP1 CSNK2A1 ERBB2 KCNH2 ADAM28
SHMT1 PPARD CCN2 MIR199A1 ZIC1 CYP2C19 IGF1 TNFRSF6B HMGA1 GC AGTR1 CLDN8 FKBP5 ZNF148 SMC2 BECN1 XRCC2 GAPDH B4GALT3 ZBTB7A VEGFA CCAT1 PTPRC MDM2 LCT
HPSE IGF2BP3 TFF3 SKP2 SLIT2 RALA MIR20A TPD52 NQO1 MAGEA3 NME1 TOM1L1 MIR139 CD209 HYAL3 FBXL20 APP TUSC3 HECW1 AQP8 VNN1 SYNE2 RPS20 ALOX5 CT47A11
MAGED1 HGF EHMT2 CXCR5 HOXB13 MIR16-1 RPH3A GADD45G TMPRSS4 RRM2 NDRG1 NOB1 KRT1 PIK3R3 HLA-G TRG MIR193A PSD F3 E2F4 MAPK3 XRCC1 NEUROG1 ROCK1 TRAP1
CEBPD KIN MUC6 WRN DUSP4 SNCB CA2 EGF KL SOCS3 BUB3 BLCAP PELP1 SLC35B3 BLM EXO1 ATP2A3 PEBP1 HDGF KIF2C VHL MT-ND1 MX1 MMP13 TIMP1
SFRP4 SEMG1 POLR2F HP CEACAM6 MIR92A1 NPM1 PLCD1 NR1I2 PKD1 MIR17 LUM MIR675 IL4R MOB1A PCSK1 NTRK3 DVL1 MIR125B2 UMPS MIR760 PSMD10 MED19 MIR1246 CASP8AP2
CCL21 CTSH HAMP GDF15 CCL24 SEMA3F KRAS SLC22A2 MIR135B MIR182 PROZ TIMP2 MIR183 IDH2 MIR222 GCG FASN CADM1 BMAL2 UBE2V2 KIT AXL MIR185 IKBKB WIF1
IL10 DEFA1 PRSS8 RETNLB PABPC4 CDH22 KAT5 COL4A6 CCR1 NR4A1 RAC1 CTNNB1 MIR124-1 MIR1915 E2F2 MIR7-1 NMNAT2 DACT2 TAGLN SET CITED1 HSP90AA1 LAMC1 BAD SRSF1
NDC80 MIR143 FASLG MIR372 MTNR1A ACY1 CDK2AP1 CHD7 IQGAP1 MIR451A MIR491 MCM7 ABCB5 MIR34B UBE2C IGFBP1 PLD2 TOP1 CRNDE KEAP1 MAPK14 HTATIP2 IL22 CSMD3 MUTYH
DNMT1 TCF7L2 SUSD6 SGCE CNOT7 S100A6 STIM2 DLEC1 MIR145 CEACAM3 ALOX12 S100A8 IHH BRIP1 MIR9-1 PSMC4 FGF7 UNC5C HUS1 TNFRSF1A IL12B PKLR APMAP PTGER4 BMP7
MTAP CLDN1 BCL6 TPP1 ETS1 EPHB2 MDM4 SELENBP1 MMP9 ALX4 TPBG GJC1 GPX3 SATB2 MUC16 FUT4 CX3CR1 MIR630 TMEM8B CA1 ITGA2 CDC20 EREG SCGB2A1 TNFRSF10B
LGALS3 HSPA5 SNAI1 PCDH17 CARM1 FGFR4 HRK EPHA4 GSN KLF9 TXNL1 ENAH FFAR4 BCL3 ILK KLK11 NF2 CTNND1 BAG3 CDKN1B PRKCD ACSL5 MFAP3L JUP GHR
EFEMP2 NHERF1 CDH3 MIR375 MMP14 MTHFR MIR320B1 TNN HVCN1 E2F1 BCAT1 IL16 CYP24A1 DEF6 MIR34C SPINT1 OGA ELF3 RHOA MDK PHACTR3 XPC ITGA6 ATP7B EFNA1
KMT2C MTOR ICAM1 ING3 HIF1A TUBB6 OLFM4 RUNX3 DPYSL2 TCF4 MIR330 BMP4 SEPTIN4 GPX2 CDC7 CASP10 TRAK1 PHOX2B TNF NTRK2 ARL5A MST1 CES2 RPS27L XIAP
NIPBL MIR128-1 HSP90B1 VCAM1 EIF5A MIR153-1 KITLG ADCY2 NOTCH1 CLDN23 ANXA1 ACVR2A FGF2 HES1 DAPK1 CTLA4 TPX2 HNRNPK WSB2 KLK10 TTYH2 APTX ABL1 HSD17B1 DKK2
MUC20 AREG DDC PSME3 FAS TSPO MIR378A NPY FLCN PTK7 PPP1R3A LTF ABCC4 DICER1 SOCS6 CDKN1C GAD2 MIR196A2 AGER ADH1B ADORA3 MIR592 ADIPOR1 TPM1 ARHGAP6
TNFRSF19 RAD54B CYSLTR1 SAA1 ADAM15 KCNH1 ERCC1 LEPQTL1 IGF2R COLCA1 PLEC FGFR3 ANAPC1 PSG9 MBD2 HSPA4L HLA-DPB1 MIR340 TLR4 ARHGEF12 CLDN12 PDGFB NRAS MIR552 XRCC6
LRIG1 PMS2 SART3 LRRFIP1 DIS3 PRKDC SYP CHD8 LAPTM4B EPHX1 S100A9 BCL2L1 GREM1 IGFBP6 MAP1LC3A AMER3 TGFBR1 SKI MAP3K5 PITX1 ACLY CCNG1 TERF2 MIR499A PDHX
MIR99A MIR196A1 PCDHGC3 SLC26A2 TCIM FLT1 SNCG ING4 BUB1 TFAP2A XRCC4 TNFSF9 CXCL10 F2RL1 PIK3CD SMAD2 SFRP5 CASP6 MIR21 MARCKS MIR92A2 NFYA NKD1 FOXC2 NUP88
IDO1 NFYC SIX1 PTGES STAT1 NOTCH2 EIF3H IL33 PINX1 CD82 KDM3A GCNT3 TNC TSG101 FGFR2 HEY1 SETD1B SLC35C1 PLS3 DLC1 HRAS RB1 HSD11B2 CTNNBIP1 GLS
CD44 ADAMTS12 MIR106A RETREG1 WDR76 RND3 FABP2 S100A10 CCL5 ARHGDIA NBN NUDT1 NR4A2 EPHA7 MIR34A ESR2 CCN1 MMP12 TLR3 YBX1 PML NR1H2 STAT6 MIR28 KIF18A
GAS1 GUCY2C UHRF1 MIR211 SH3GLB1 CAV1 CTTN ATP11A CCND1 CEACAM5 NCF4 WNT9A DKK4 CHD5 PDGFRA FSCN1 ATF3 IGF1R ACRBP DSC2 CHKA HDAC3 PTEN PRR5 TJP1
KLK4 SPIDR HERC2 SPATA13 LCN2 MIR32 BIRC2 MECOM FTO REG3A CDK8 CACYBP TLR2 UNG TCN2 TOP2A ITGAV FUT8 MIR224 LIN28B MICA ATP5PF MIR223 MSH6 MUC5AC
CD276 IDH1 NEWENTRY ACHE CDK20 HYAL1 NRP1 CBX7 MIR320A SLC2A1 VPS13A HLA-E HDAC2 PLAC1 BRAF ETV4 PODXL MIR25 LIFR MIR103A2 KISS1 BMI1 MAP2K1 TCF7 KRT7
JAK2 HAX1 HIC1 IL11 CXCL13 CIRBP QKI MYO1A TUBB4B LEF1 SULT1A1 EPHB1 CSNK2B KLK6 GH1 RXRA MUC2 MSI1 MIR130B RBFOX1 EPAS1 CEACAM1 RMI1 IRS2 TERT
ATM MYC MIR29C ACO2 CXCR6 IGFBP2 APAF1 MAPK1 TRPC1 MIRLET7A1 ROBO4 CREB5 GATA4 ADGRE5 BCL2L11 NR2F6 BBC3 MIR18A TMEM25 MAPRE1 PRRX1 FOLR1 LYPD3 HECA BCL2
STK4 ASTE1 GSTO2 FOXP3 IL23R TMEM158 IRS1 MIR212 ESRRA PRDX2 PTPA ADH7 MCL1 ACTR2 RNU6-1 CTSB ITGB3 INS CSF2 VASH1 SOD1 MIR103A1 MIR30A CES1 IMPDH2
MIR135A1 LMNA SLC10A2 BIRC6 ADM2 TIMP4 WARS1 MIR29A AXIN1 SHBG CD28 BRCA1 ANXA11 CTSL MLH1 LIMS1 PLCE1 HNRNPH1 MTDH NPR1 ERCC6 NKX2-1 GRHL2 SH3GL3 RECQL5
IL18 ATP2B4 ADK KLK7 BUB1B KCNK9 PDPN NOS2 IRF1 HSPB1 ST14 SLC16A1 NME3 MIR10B MIR215 CGA LLGL1 SNCA ABI1 LY96 STC1 SLC39A14 ARID2 F5 MIR422A
MIR133B PTCH1 EGFR SEPTIN9 ANGPTL6 FGFR1 GNB4 CYLD HPGD RGMA CDH13 ROCK2 MRE11 SPN FUCA1 UBR5 FZD3 CD24 CXCL12 NNMT PEBP4 GOLPH3 SRC TNFSF10 VTCN1
CASR DNAJB1P1 ATG16L1 NDUFA13 RACK1 FLT4 MSLN GALR1 ID1 CCNE1 MTA1 SERPINB2 POPDC1 FES ANXA10 USP22 INSL5 CXCR4 UCHL1 FXYD3 GAEC1 ESR1 AURKA ADORA2B PSAT1
NCAM1 IFNB1 CCL11 PTGES2 CBS EFNB1 RASSF2 MIR650 FGF19 SLC7A1 GBP1 MIR200C TDG PIN1 BIRC5 CRHR1 SFN CYP2E1 VCP HSPD1 TTK ADAMTSL3 SMAD7 ONECUT1 PPARG
PPP2CA FOS RUVBL1 FPGS GSTM1 CHUK SERPINA1 ATG10 PLD1 MIR133A1 EVL PTPRJ MGAT4A FMNL2 CNR1 PTGS1 RET CCR5 IP6K2 MIR154 ALDH1A1 HSPB2 LYN ANGPTL2 UGT1A6
DNMT3A RHOB TMPRSS2 MAGEA1 USP28 SLC16A7 DNAJA3 MALT1 STAG3 TACSTD2 FOXM1 MMP2 GLI1 PFDN4 MIR155 SST MIR605 HMGB1 DSC1 XAF1 LPCAT4 AKT1 POU5F1 CDKN1A SMARCB1
YES1 BTK BDNF TBPL1 SAPCD2 GLI3 FHL2 CDC73 LMO1 SULF1 HSPA9 GATA5 IL1RN PENK B3GNT6 SRI MAP2K4 TLR5 MIR133A2 SMARCC2 CHEK1 MPO SMAD3 UBXN11 MT-ND5
MCM2 LAMB1 TNFRSF9 KCNJ1 CD14 PRODH CHGA CCL18 PIK3R1 AKAP13 MIR210 MAPK8 IL13RA2 COMT PTTG1 MIR146A KDM5B MMP26 PTPN5 MACC1 THBS1 IFNG SEMA3B SMARCA4 TRIM33
NCOR1 HMGCR CHPF RHBDD2 IL17F NPAS2 SCRN1 CMTM2 VWF PTBP2 ARF6 S100A4 AGT MIR31 DKC1 PBK KLRK1 STC2 IL11RA PLCG1 ROBO1 BIRC7 PES1 EPO SPART
APOE MIR125B1 LAMB3 XPA ABO SDC1 UGT1A1 REG1A MTRR CRIPTO AKAP12 SAT1 LEP MIR138-1 FCGR3A STMN1 MMP10 ITLN1 MIR202 VMP1 STAT5A IL17A SRSF10 MIR129-2 CBLL1
CTSD ZG16B HNRNPM PCNA MCC CEACAM7 P2RY2 MMP1 PDX1 ANXA5 IL27 KLK14 CSF1 NOTCH3 HSD11B1 WNT1 SPHK1 PTK2 AR SFPQ CLEC4G RIPK1 CPE ECRG4 CA12
NEDD4 TP53 MPL MT1X CHPF2 ATG4B TIA1 NKX2-3 EYA4 GINS1 PRLR FAP HSPE1 LIN28A LGALS4 IL13RA1 MALAT1 WLS CDH1 NR3C2 PPP2R2B AQP3 SNAI2 FOXO4 INSR
MIR214 MIR608 KRT23 KLF6 SP1 DSCC1 TACR1 ZBTB7B PARP1 MAP3K8 BRCA2 AICDA MGST1 C1GALT1C1 UGT1A9 LRP1 SMUG1 UCA1 ENDOG AIFM1 AQP9 CIP2A MT1G CXCR2 CBFB
GSTA1 MIR27A EP300 LAMC2 OGG1 IST1 CD86 MZF1 NAT2 ZKSCAN3 CORO2A APOD MANBA BNIP3 SPINK1 FOLH1 RASSF1 MMP7 LDHA SOD2 NEIL1 PRKN NFE2L2 TERC HMOX1
CLDN3 PLA2G10 ZDHHC9 TGFB1 GZMB MIR23A CD40 TMEM97 PHB1 NT5E FUT7 CXCL8 CA13 SIPA1 PHLPP1 KRT19 CCN5 CHEK2 SERPINB5 MEP1A PDGFRB IKZF1 BAGE PTPN11 ITGB2
NLRP3 AGO2 MAP2K5 ACE BMP2 POLR1G PATZ1 TERF1 ST6GAL1 UGT1A7 CUL2 MIF STAT5B CBY1 DVL3 SERPINA12 TAS2R38 GSK3B DKK3 ADIPOR2 PCGF2 LCP1 MARCKSP1 IL23A SIRT7
UBE4B TGFBR2 TENT5A ZEB1 MIR191 TYMS MMP3 MIR26A2 MIR518A2 MTR USP7 TK1 RFXANK PER1 MME FOXA2 MIR150 UBD ABCC2 TXNRD1 EPHA2 WASF2 DEK FUS PARP14
PPP1R13L BOP1 GUSB RASAL1 SMAD4 ADAM17 RERGL SF3B1 CSK LGMN POLE WIPF1 SAT2 CD38 PPT1 FBXW7 KDM1A MIR601 WNT11 CCR6 CA9 SELP EPHB4 MIR22 C3
ATG5 CTSS PMAIP1 SPDEF CYP2A6 EDNRB ATP6V0A1 AMACR ARAF GSTT1 PIAS3 PLIN2 FZD7 BAMBI LGALS3BP MIR122 MIRLET7I TACR2 KRT20 NFKBIA GPX4 MT-CO1 DKK1 TIAM1 ATP12A
CYP1A2 SALL4 MIR221 PAK5 ADIPOQ SMAP1 JAK1 WNT2 LRG1 LOXL3 BRAP MBD4 WNT6 LATS2 NOS3 NRP2 HFE CACUL1 PTPN14 STAT3 GPX1 THRB AIMP1 ZBTB16 SUV39H1
MIR30B NUCKS1 LGALS1 CIAPIN1 SETD1A COL1A2 RNF41 MYD88 TGFA ACKR3 PALB2 PYCARD IL1B HYAL2 LYVE1 DCLK1 TUFM PPRC1 BCHE PDCD4 MAFG STK17B MIR129-1 SPARC BAG1
NCOA3 MFN2 NEIL2 DIABLO ORM2 PIK3CA TFAP2E HPGDS VANGL1 FOXO3 ALCAM ZEB2 CFLAR LGR5 FOXO1 HMMR DOK2 THBS4 MIR149 MIR345 MLH3 RBL1 SRSF3 DUSP10 RFC3
TXN DAPK2 SMO GATA2 TNFRSF4 MIR195 DTL DNAJB4 FGF20 CXCL5 BMPR1A HLA-A ITGA9 NAV2 MAPRE3 DBP MRGBP CENPF PF4 TRPV6 PKHD1 S100A14 MIRLET7C MASP2 BSG
SSPN ADM B4GALT1 CASP1 SLC19A1 CCNB2 CASP2 MSH2 TMEFF2 LOX OTX1 RARB TNFSF12 CDCP1 DEFA3 GAL S100A11 ELAVL1 PDGFRL SOCS1 MAD2L2 NR2F2 AFAP1L1 RNF111 SCRIB
TNFAIP3 CCL2 SLC35B2 RETN MIR200B CHD1L PCSK2 SOX9 CENPH AXIN2 NR1H4 ADRM1 ITGB4 AQP1 PAK4 HSP90AA2P CASP7 CDH17 SMC3 NF1 PAK1 SGO1 CDK4 ERV3-1 RBM3
PPP1R9B GSTP1 TAF1B SOX2 NFKB1 CLDN4 VIM CXCR3 CDC42 DGCR8 IGFBP3 TXNDC5 DPP4 TWIST2 ADAM23 GSTT2 WHRN GDF11 PDS5B PUF60 CARD6 PTGER2 PSMA7 ROBO2 SLC22A3
ERCC5 SLC6A14 CASP8 LMTK3 TUBB3 MIR203A DUT ING1 ZBTB33 PTP4A3 ARID1A ARID1B IL13 CALCA SUGT1 TEK GUCA2A NCOA2 AGR2 ATPSCKMT FABP6 ALDH2 JAG1 ING5 WT1
TFPI2 AKAP10 PLSCR1 ASB9 MIR199A2 TNS4 MPP3 PSMD9 GAST KLF5 PLAU CLOCK SLC5A8 LEPR DCN SERPINE1 DAP EIF5A2 CLIC1 MYOD1 FRZB MIR1288 NR5A2 DESI2 CD274
ITGB6 TAPBP OSMR ANGPT2 TNFAIP6 MMP15 VEGFD CHFR NEDD9 GALNT12 ANGPTL4 XRCC5 CYP2W1 S1PR1 LMAN1 TNFRSF1B RHOC ARHGDIB SPRR3 CSNK1E CDX2 HNF1A SELENOP SERPINH1 PTPRR
BIRC3 LIG4 RAN POU2AF3 SCYL1 LIMK2 DPYD MPG RAD50 POLB ABCC3 SEL1L TKTL1 MAP9 SACK1H PARK7 PIWIL1 MCRS1 WNT3 MSH3 CIITA IL12A S100P DNPEP RGS2
MYLK PPP2R1B POLD1 NAMPT PTPRG PDHA1 TARBP2 EEF1E1 COL4A5 KDR IGF2 MT1F BTG4 EN1 CASP9 GRIN2A BCR AMBRA1 HHEX DACT3 TRIB3 CCDC88A EFEMP1 ODC1 CCN6
VDR RREB1 GATA6 XRCC3 LOXL1 MIR26A1 CDKN2A HIPK1 ENPP2 DACH1 SLCO1B1 MIR494 CST1 STK11 STUB1 CRY1 LHX4 KCNQ1OT1 RPSA LBP BTF3 MUC1 CD55 TGM2 AQP5
ERCC2 CYP7A1 RNF43 WNT5A HSPA4 AOC3 SHC1 APC ARL11 EFNA2 DYNLRB1 RIN1 MIR148B NANOG NES SHH PPM1L CXCR1 CSE1L SLC6A4 SMC1A RICTOR TFAP4 TNFSF13 ARHGAP8
CYP2C9 TYMP FGF12 PPARGC1B NEK2 HK2 INHBA BRD7 RAF1 MGLL UHRF2 ACTA1 EGLN3 MIR100 ST13 WASF3 FOXQ1 H3-4 ZFP36 CRP MGMT HNRNPA1 WNT3A CCND2 DHX32
EPCAM DNAAF4 NRCAM ITGB1 PGF MIR367 NDRG2 LINC00312 IL6 ATP5F1B CBL ABCG2 ID4 FHIT SFRP2 BAX VPS35 CAPN10 SLC23A2 CASP3 ALB TP63 MET DDX6 CDKN2B
PAQR3 PLA2G4A PPM1D MIR1-1 EMX2 GJA1 CDK5RAP3 LEMD1 CCNG2 MBL2 TBX3 CD1D E2F3 IL32 ABCB1 CAT TECTB GGH CYP1A1 HDAC1 SQSTM1 MIR20B ALOX5AP SOX4 MUC5B
AIM2 GMDS TM4SF4 MYBL2 GNAS ERBB4 TP73 HOTAIR FOSL1 PAX6 SLC22A4 APOM PTGIS PER2 SLCO1B3 ADHFE1 GADD45A TRIP12 PROM1 RELA ZFHX3 STRAP NAT1 CDX1 KDM4B
MIR518A1 RASSF5 CHI3L1 LTC4S LOXL2 MYCL CLDN2 CYP1B1 APOBEC3G SLC5A1 C2orf68 SDHB AGFG1 MIR181A1 AKR1B10 PPARGC1A VEGFC MMP19 EZR FANCD2 HERC3 PLK1 CHSY3 RECK CXCL14
IL2RA FOXF1 MED1 TNKS CD80 NTN1 BGN SLC23A1 NEDD4L SPTAN1 AJUBA ERBB3 ARG1 MIR192 PIK3CG NDRG4 SPP1 ARMCX1 ANG TRO TAC1 ABCC5 KLF4 MIR15A ATF1
PRKCB IL6R AMER1 PXN AHSG SLC12A1 RYR3 CD226 CCL25 SIK3 EPHA1 KRT18 BACH1 MIR103B1 ENG MIR148A PSCA OLR1 PTPN21 ST2 DROSHA ERCC4 EPHB6 IGFBP7 MIR219A1
IL4 TCF3 VTI1A PEA15 RALB PLAUR PTPRS
